Organism: Homo sapiens
Source: Harmonizome dataset CTD Gene-Chemical Interactions
Set type: chemical
Association: gene-chemical associations by manual literature curation
Measurement: association by literature curation

Genes (7):
CAT CCNB1 CDC25C CDK1 CES2 ESR1 PTGS2

Gene set: Bisphenol A-Glycidyl Methacrylate
A diarylmethane that has formula C29H36O8. (Chemical Entities of Biological Interest Ontology, CHEBI_34580)
Link: http://ctdbase.org/detail.go?type=chem&acc=D017438
